microRNA set: mRNA (nucleoside-2'-O-)-methyltransferase activity (GO:0004483)
Species: Homo sapiens
Database: miEAA, GO Annotations indirect mature

microRNAs (11):
- hsa-miR-1226-3p
- hsa-miR-378a-5p
- hsa-miR-20a-5p
- hsa-miR-106b-5p
- hsa-miR-193b-3p
- hsa-miR-17-5p
- hsa-miR-93-5p
- hsa-miR-20b-5p
- hsa-miR-335-5p
- hsa-miR-519d-3p
- hsa-miR-412-3p
